# gga-miR-7468-5p

Organism: Gallus gallus
Source: miRDB v6.0
Method: targets predicted by MirTarget, scored from 50 to 100; a score above 80 is most likely real

Predicted targets, score 80 to 90 (76):
ABCG2, APAF1, AREL1, ASNS, ATG10, B3GNT2, BBS5, BRF2, C2CD5, C5orf15, CACNA1H, CCDC181, CCL31, CHKA, CISD1, CPEB2, DAPP1, DNAH7, DNAJC30, DOCK11, DSG2, EDAR, EHD4, FAM126B, FBXO25,
FBXO34, FLCN, GABRA4, GNB1L, GRM5, HDGFRP3, INPP5E, JMJD1C, KCNK5, KIF13B, KLF13, KLRM2, LDAH, MESDC1, MSANTD2, MYNN, NCF1C, NCOA2, NF2L, NLRC5, NTRK2, NUDT21, NXPE3, PARP4, PCDH20,
PNAT10, PPM1B, PTCHD3, PTDSS2, RBM33, RDH14, RICTOR, RNF144B, RNGTT, RPS6, SETD5, SLC15A4, SMIM12, SPAG9, STK38, STK39, TGIF1, TGM2, TMEM192, WASHC4, ZBED1, ZBTB43, ZC3H6, ZNF518B, ZNF652,
ZZZ3

Predicted targets, score 90 to 100 (34):
GGNBP2, ADGRG6, PDE3B, FAM3C, NEO1, PHC3, SLC31A1, SORL1, ATXN7, NFKBIA, MTMR8, GANC, ERC1, DYRK2, RNF38, HHIP, DENND5B, MAN2A1, GPC5, BMP2K, LGR4, ELL, ZNF555, ANO3, OSBPL2,
CAPN10, ALPK1, KIAA1328, ESR2, PSD3, WDR33, RHOBTB3, PNRC2, FAM222A

Transcript models since retired from RefSeq, score 80 or more (126):
XM_001234200 XM_003641349 XM_003642990 XM_003642995 XM_004935950 XM_004936438 XM_004937931 XM_004938445 XM_004938794 XM_004938814 XM_004938815 XM_004942106 XM_004942108 XM_004942651 XM_004946370 XM_004947701 XM_015275213 XM_015276526 XM_015277279 XM_015277301 XM_015277319 XM_015277399 XM_015277863 XM_015278054 XM_015278055
XM_015278056 XM_015278058 XM_015278173 XM_015278174 XM_015278175 XM_015278176 XM_015278177 XM_015278178 XM_015278179 XM_015278444 XM_015279053 XM_015279343 XM_015279350 XM_015279361 XM_015279396 XM_015279789 XM_015279794 XM_015279796 XM_015280439 XM_015280716 XM_015281665 XM_015281985 XM_015283456 XM_015283457 XM_015283533
XM_015284080 XM_015284376 XM_015285443 XM_015286648 XM_015286758 XM_015286786 XM_015286793 XM_015286800 XM_015287068 XM_015287073 XM_015287518 XM_015287519 XM_015287520 XM_015287521 XM_015287522 XM_015287523 XM_015287564 XM_015287683 XM_015288012 XM_015288452 XM_015288454 XM_015289465 XM_015289467 XM_015289468 XM_015290566
XM_015290568 XM_015291600 XM_015291601 XM_015291603 XM_015291604 XM_015291624 XM_015291625 XM_015291638 XM_015291647 XM_015291650 XM_015291664 XM_015291670 XM_015291675 XM_015291720 XM_015293052 XM_015293053 XM_015293054 XM_015293293 XM_015293331 XM_015294018 XM_015294452 XM_015295053 XM_015295540 XM_015295541 XM_015295542
XM_015295543 XM_015295544 XM_015295547 XM_015295548 XM_015295640 XM_015295641 XM_015295642 XM_015295643 XM_015295645 XM_015295646 XM_015295647 XM_015295704 XM_015295900 XM_015296024 XM_015296026 XM_015297239 XM_015297558 XM_015297961 XM_015300056 XM_015301272 XM_414415 XM_419593 XM_420182 XM_421376 XM_421638
XM_422703
